Transmembrane protein: seven transmembrane receptor: other
Caenorhabditis elegans, WormCat

Genes (153):
aex-2, aexr-1, aexr-2, aexr-3, AH9.4, B0034.5, B0244.7, B0432.1, C01G10.14, C01G12.7, C03H5.7, C04C3.6, C04C3.7, C06B3.1, C15H9.3, C17H11.1, C23H5.11, C25F9.13, C27H5.6, C29F9.8, C30G7.5, C31B8.1, C31E10.1, C39B10.1, C41G6.12,
C41G6.16, C46E10.2, C47E8.3, C50H11.13, C54D10.5, C54E10.3, C55A1.1, D1014.2, dct-12, egl-47, egl-6, F07B10.4, F09C6.16, F10A3.12, F13H6.5, F16C3.1, F18E3.10, F18E9.8, F20A1.2, F22B8.3, F26F12.4, F27E5.5, F27E5.8, F38E1.6, F38H12.5,
F40A3.7, F41H8.1, F41H8.2, F49C5.9, F52D10.4, F54E4.2, F57C9.6, F59B1.4, F59B1.6, frpr-13, frpr-2, frpr-21, frpr-8, gnrr-7, H06I04.6, irld-62, K01A12.3, K01A6.6, K03H6.1, K03H6.5, K08B5.1, lat-1, M01G12.6, M03F8.7, mth-1,
mth-2, nmur-3, npr-36, npr-38, npr-39, npr-40, npr-42, npr-43, npr-44, npr-45, octr-1, ops-1, R02D5.6, R05F9.7, R10E8.5, R11F4.2, R13D11.1, R13H7.2, sdz-13, sdz-18, sdz-19, sdz-20, sdz-36, sdz-37, sdz-7,
soem-1, sphr-1, sprr-3, sqr-1, srsy-1, srsy-2, str-268, T01G5.6, T02D1.4, T04F8.2, T06C12.11, T06E4.7, T10D4.14, T10H9.1, T11F9.1, T22C8.1, T23B3.6, T23D5.8, T26H8.4, T26H8.5, T27E7.3, T27E7.4, tag-293, tkr-2, W01B6.8,
W05H5.1, W08G11.5, W10C4.1, Y32H12A.1, Y37E11AL.1, Y37H2C.4, Y41D4B.24, Y45G12C.10, Y54G2A.38, Y55F3C.10, Y57A10C.10, Y57A10C.8, Y6E2A.1, Y70C5A.2, Y70C5A.4, Y75B12B.10, Y77E11A.16, Y9C9A.5, ZC132.3, ZC266.1, ZK105.8, ZK1307.7, ZK418.6, ZK418.7, ZK721.4,
ZK813.5, ZK863.1, zzz-1
